negative regulation of axon extension
Macaca mulatta, Gene Ontology annotations

Any process that stops, prevents, or reduces the frequency, rate or extent of axon outgrowth.

Identifier: GO:0030517
Synonyms: down regulation of axon extension; down-regulation of axon extension; downregulation of axon extension
Parent terms: is a negative regulation of cell growth; is a regulation of axon extension; is a negative regulation of developmental growth; is a negative regulation of axonogenesis
Regulates: negatively regulates axon extension
Aspect: biological process
Evidence codes: IBA biological aspect of ancestor; IEA electronic annotation

Genes annotated directly (1):
- DIP2B (disco interacting protein 2 homolog B): involved in, IEA; IBA

Genes annotated directly: involved in, IEA (6):
MAP2, MT3, PTPRS, RTN4, RTN4R, SEMA3G
